# increased nk cell number

Organism: Mus musculus (genes given as human orthologs)
Source: Harmonizome dataset MPO Gene-Phenotype Associations
Set type: phenotype
Association: gene-phenotype associations from phenotyping studies of knockout mice
Measurement: association by various assays depending on phenotype

greater number of lymphocytes that can spontaneously kill a variety of target cells without prior antigenic activation via germline encoded activation receptors, and also regulate immune responses via cytokine release and direct contact with other cells (Mammalian Phenotype Ontology, MP_0008044)

Genes (34):
- PRKDC (protein kinase, DNA-activated, catalytic subunit)
- RNASE10 (ribonuclease A family member 10 (inactive))
- ZNF205 (zinc finger protein 205)
- IL18 (interleukin 18)
- LIMK2 (LIM domain kinase 2)
- FAS (Fas cell surface death receptor)
- DDX27 (DEAD-box helicase 27)
- TNFSF15 (TNF superfamily member 15)
- XPA (XPA, DNA damage recognition and repair factor)
- SPNS2 (SPNS lysolipid transporter 2, sphingosine-1-phosphate)
- P2RX5 (purinergic receptor P2X 5)
- LCP2 (lymphocyte cytosolic protein 2)
- INPP5D (inositol polyphosphate-5-phosphatase D)
- RHBDD3 (rhomboid domain containing 3)
- FOXO3 (forkhead box O3)
- SETDB1 (SET domain bifurcated histone lysine methyltransferase 1)
- FARSA (phenylalanyl-tRNA synthetase subunit alpha)
- PRPSAP2 (phosphoribosyl pyrophosphate synthetase associated protein 2)
- IDE (insulin degrading enzyme)
- SMS (spermine synthase)
- ARID4A (AT-rich interaction domain 4A)
- BACH2 (BACH transcriptional regulator 2)
- XPNPEP1 (X-prolyl aminopeptidase 1)
- RAG1 (recombination activating 1)
- TBX21 (T-box transcription factor 21)
- TNFRSF10A (TNF receptor superfamily member 10a)
- NCR1 (natural cytotoxicity triggering receptor 1)
- BCL2L11 (BCL2 like 11)
- RHOH (ras homolog family member H)
- TNFSF12 (TNF superfamily member 12)
- CXCR4 (C-X-C motif chemokine receptor 4)
- E2F4 (E2F transcription factor 4)
- MIER1 (MIER1 transcriptional regulator)
- PTPRC (protein tyrosine phosphatase receptor type C)

Link: http://www.informatics.jax.org/searches/Phat.cgi?id=MP:0008044
